sphingolipid delta-4 desaturase activity (GO:0042284)
Mus musculus, miEAA, GO Annotations indirect mature

microRNAs (2):
mmu-miR-26a-5p, mmu-miR-425-5p
